thyroid gland hyperplasia
Mus musculus, Mouse Genome Informatics, Mammalian Phenotype annotations of single-gene genotypes

increase in the number of normal cells in normal arrangement in the thyroid gland, typically resulting in increased size

Identifier: MP:0003498
Synonyms: hyperplastic thyroid
Parent terms: is a enlarged thyroid gland

Genes whose perturbation gives this phenotype (5):
- Ccdc6 (coiled-coil domain containing 6): Ccdc6<tm1Afus>/Ccdc6<tm1Afus> PMID:25970781
- Duox2 (dual oxidase 2): Duox2<thyd>/Duox2<thyd> PMID:17440044
- Men1 (multiple endocrine neoplasia 1): Men1<tm1.1Gfk>/Men1<+> PMID:17044021; Men1<tm2.1Gfk>/Men1<+> PMID:17044021; Men1<tm1Zqw>/Men1<+> PMID:12819299
- Ret (ret proto-oncogene): Ret<tm2.1Cos>/Ret<tm2.1Cos> PMID:10675330; Ret<tm2.1Cos>/Ret<+> PMID:10675330
- Thrb (thyroid hormone receptor beta): Thrb<tm1Df>/Thrb<tm1Df> PMID:8670802; Thrb<tm1.1Syc>/Thrb<tm1.1Syc> PMID:11069286; Thrb<tm1Olc>/Thrb<tm1Olc> PMID:9927422
